Organism: Saccharomyces cerevisiae
Source: TFLink, small- and large-scale evidence

Targets (8):
RRP6, NUP60, ECM15, OSH7, TFC3, AVT1, CIT3, MET14

Transcription factor: NDC80 (kinetochore-associated Ndc80 complex subunit NDC80)
